Organism: Mus musculus
Source: miEAA, GO Annotations indirect mature

microRNAs (4):
mmu-miR-466d-5p, mmu-miR-466i-5p, mmu-miR-466k, mmu-miR-466l-5p

microRNA set: positive regulation of respiratory burst involved in inflammatory response (GO:0060265)
